Organism: Danio rerio
Source: Alliance of Genome Resources disease annotations
Evidence codes: IEA electronic annotation

Associated genes (1):
- dot1l (DOT1 like histone lysine methyltransferase): implicated via orthology, IEA based on DOT1L (Hsa)

Disease: Nil-Deshwar neurodevelopmental syndrome
A syndrome characterized by a range of congenital anomalies and central nervous system dysfunction, including global developmental delay, feeding difficulties, hypotonia, and impaired intellectual development that has material basis in heterozygous mutation in the DOT1L gene on chromosome 19p13.
Identifier: DOID:0070652
Parent terms: is a autosomal dominant disease; is a syndrome; is a Neurodevelopmental Disorders
